# TG(20:4(5Z,8Z,11Z,14Z)/18:3(6Z,9Z,12Z)/20:4(5Z,8Z,11Z,14Z))

Organism: Homo sapiens
Source: Harmonizome dataset HMDB Metabolites of Enzymes
Set type: metabolite
Association: protein-metabolite associations by manual literature curation
Measurement: association by literature curation

Genes (34):
- APOA1 (apolipoprotein A1)
- APOA4 (apolipoprotein A4)
- APOA5 (apolipoprotein A5)
- APOB (apolipoprotein B)
- APOC3 (apolipoprotein C3)
- APOE (apolipoprotein E)
- CD36 (CD36 molecule (CD36 blood group))
- CEL (carboxyl ester lipase)
- CES1 (carboxylesterase 1)
- CETP (cholesteryl ester transfer protein)
- CPT1A (carnitine palmitoyltransferase 1A)
- CPT1B (carnitine palmitoyltransferase 1B)
- CPT2 (carnitine palmitoyltransferase 2)
- DGAT1 (diacylglycerol O-acyltransferase 1)
- DGAT2 (diacylglycerol O-acyltransferase 2)
- LIPA (lipase A, lysosomal acid type)
- LIPC (lipase C, hepatic type)
- LIPE (lipase E, hormone sensitive type)
- LIPF (lipase F, gastric type)
- LIPG (lipase G, endothelial type)
- LPL (lipoprotein lipase)
- MGLL (monoglyceride lipase)
- MOGAT1 (monoacylglycerol O-acyltransferase 1)
- MOGAT2 (monoacylglycerol O-acyltransferase 2)
- MOGAT3 (monoacylglycerol O-acyltransferase 3)
- MTTP (microsomal triglyceride transfer protein)
- P4HB (prolyl 4-hydroxylase subunit beta)
- PLB1 (phospholipase B1)
- PNLIP (pancreatic lipase)
- PNLIPRP1 (pancreatic lipase related protein 1)
- PNLIPRP2 (pancreatic lipase related protein 2 (gene/pseudogene))
- PNPLA3 (patatin like domain 3, 1-acylglycerol-3-phosphate O-acyltransferase)
- PNPLA4 (patatin like domain 4, phospholipase and triacylglycerol lipase)
- SLC27A1 (solute carrier family 27 member 1)

Link: http://www.hmdb.ca/metabolites/HMDB54188
